Organism: Homo sapiens
Source: ChEA3, ENCODE ChIP-seq library
Content: genes bound by the factor in one ENCODE ChIP-seq experiment

Putative targets (224):
AAGAB, ABCA12, ABCA15P, ADGRF4, AGAP11, AHNAK, AIFM1, ANKRD13A, ANKRD22, ANLN, ANXA11, ANXA3, ARID1A, ATG14, BCL3, BCL9L, C1QTNF6, CALHM3, CAP2, CAPS2, CASKIN2, CCDC159, CCNI, CDS1, CEACAM22P,
CENPU, CITED2, CLCN6, CLDN9, CLTC, CLU, COQ8B, CST6, CTNNA1, DDX59, DNAJC5B, DSCAM-AS1, E2F6, EEF1A2, EHMT1, EIF3B, ELP2, EMP3, EPCAM, EPS15, ESYT3, ETV2, EWSR1, FAM184A, FAM53C,
FER1L4, FHIP2A, FLCN, FMO9P, FOSL2, FOXO3, FREM2, FUS, GABPB1, GABPB1-IT1, GARIN2, GATA3, GLG1, GLRX3, GPNMB, GPR87, GREB1, H2AC6, H2BC4, H3-3B, H4C5, HCFC1R1, HEBP2, HEXB, IFRD1,
IKBKG, INF2, INO80C, IQCH, ISG20, IST1, ITPKC, JUNB, KANSL3, KAT6A, KCNJ4, KDSR, KIAA0319, KIF16B, KLF6, KLHL41, KLK6, KLLN, KMT2E, KMT2E-AS1, KRT18, KRT19, KRT8, LMNA, LNPEP,
LRATD2, LSR, LTBP3, LY6D, MACC1, MAFK, MALAT1, MAP7D1, MAPK6, MATCAP2, MEMO1, MIAT, MIR1538, MIR21, MIR3175, MIR3193, MIR4429, MIR4492, MIR4505, MIR4530, MIR4713, MIR4761, MIR548AD, MKKS, MOB4,
MPV17, MRPL46, MRPS11, MT2A, MTHFR, MTMR11, MYO6, NACA4P, NEK6, NFAT5, NFATC4, NFYB, NOCT, NR1D1, PA2G4P4, PADI3, PDE8A, PDZK1, PLS1, PNRC1, POLR1G, PPP1R13L, PPP6R1, PRECSIT, PRELID1,
PRKCI, PRSS22, PTEN, PTPRE, PTPRH, RAB24, RANGAP1, RBPJ, RDH13, RHBDD3, RNF223, RPN2, RTN4, S100A2, SACK1G, SALL4, SCARNA27, SEMA3B, SERPINA3, SFN, SGMS2, SH2D3A, SHC3, SHTN1, SLC25A45,
SLC35E2A, SLC37A3, SLC39A6, SLC5A11, SLFN12, SMARCD2, SNHG7, SNORA11B, SNORA17A, SNORA17B, SPATA12, SPINT1, SPRED2, SPTSSB, SRI, SSBP2, STAT1, STAT3, STK40, SYT7, SYT8, TACSTD2, TAFAZZIN, TAGLN2, TFF1,
TGFBR2, THOC6, TMEM105, TMEM205, TNFRSF12A, TPD52L1, TRIB1, TSEN54, TUBA1C, UBALD1, UBC, UFL1, UNC13D, USP3, VANGL2, VTRNA1-2, WDR31, WWOX, ZBTB7B, ZFAND3, ZNF219, ZNF233, ZNF341, ZYX

Experiment (factor, cell type, genome): JUND MCF7 HG19
